NR4A3 (nuclear receptor subfamily 4 group A member 3)
Homo sapiens, ChEA3 tissue library, pancreas

Content: genes co-expressed with the factor in samples of this tissue

Co-expressed genes (300):
NPAS4, NPHS2, BTG2, AC023274.6, DEFA6, ATF3, AMPH, PABPC5, IL17A, ELL2, EOLA1, CPEB2, PTGS2, ZBTB21, PFKFB4, MEDAG, IL6, RYBP, SLC8A2, GEM, IRX1, ENPEP, ERN1, PPP1R3B, PTP4A1,
NFIL3, PLPP3, ARX, NR4A2, PALLD, NDNF, CHGA, PTGER3, TP53BP2, IL1R1, ZSCAN12P1, IL36R, USP38, SMARCA2, MAPK4, KLHL15, KLF10, FEV, SLC9B2, INHBA, IRX2, EGLN1, PPP1R15B, STARD13, RXFP3,
GCH1, IL33, MAOA, RAPGEF4, GLRA3, FYCO1, LRCH2, KL, KANK1, HIVEP2, SLC19A2, SIK3, RAB11FIP1, RORA, RPS6KA3, KDM7A, DSP, OTUD4, UBL3, OR4F2P, FNIP2, MOB1B, AMPD3, BTG1, GAREM1,
CELA3A, IPMK, USP9X, AFF4, EGR3, AFF1, CALCR, SEZ6L, HIPK1, CORO2B, JUN, KCTD12, FGF11, PANX3, DOP1B, TENT5A, ARFGEF3, CNGA3, LATS1, BTBD3, UBQLN2, LY6H, SEC24B, TAB2, IRF2BP2,
ZFP28, MID2, SYNJ2, EPAS1, GNA13, PDZD2, CERT1, CPEB4, ZNF654, FGFR1, GPRIN3, FGF2, TNKS, GFPT2, PCDH12, DPT, SLC39A14, GALNT13, SLC10A6, SEC24D, ZDBF2, GLIS3, LONRF1, JAK1, KCNH6,
EDNRB, XKR7, DUSP16, SMAD4, CPA1, EGR2, GRIK5, SERPINB1, PDK3, IRX2-DT, KDM3A, PDZRN3, CUZD1, PJA2, YPEL2, NFKB1, GAB2, GNAO1, PDE4B, ADAMTS1, PRSS1, LRIG1, TNKS2, SYT4, KDM4C,
IL6ST, UBE2D3, RASD2, LYSMD3, SNX25, BNIP3, PITRM1, WAC, ZRANB1, NACAD, MACO1, BRAF, FEM1B, CLU, FNDC3A, GRAMD4, CPEB3, RFX3, SLC7A2, ATP6V1B2, STC1, TMEM130, PKIA, DIRAS2, TBL1X,
GLS2, GABARAPL1, PNLIP, EPC2, RP11-478C6.1, SERPIND1, PITPNC1, SGMS2, MSL2, NCOA1, DTNA, KLK1, ZHX2, CCSER2, CDK5R2, IL13RA2, PEX5, ETV3, PDK4, MAP7, ZBTB10, ATP1B2, VEZF1, SERPINF2, CAPN7,
RAB39B, FAM180A, NR3C1, KCND3, TRAF6, CDC42EP3, PPM1L, BRINP2, EIF2AK3, EFL1, EGR4, AMY2A, TAPT1, MYO5B, ZC3H12C, SNRK, PALM2AKAP2, REEP1, NR3C2, RAB21, YTHDF3, PTPRN2, MTATP6P30, DNAJC27, FAM219A,
PDZD8, RSBN1, BCL6, TBC1D22B, PPP4R3B, OR8A1, ST7, CDH1, PPP4R4, PAIP2B, KLF11, SEC24A, DCAF10, GABRB3, PELI2, PTBP3, STX12, HIPK3, UBR3, SGCD, SPTY2D1, TNFAIP3, LIF, DYRK3, CACNB2,
RAB33B, CSRNP1, F10, ABHD5, HOOK1, GPR137B, IL6R, AQP4, ACBD3, SECISBP2L, RASGRP3, C7, ZNF24, PRICKLE2, RLF, TMEM200A, KDM6B, PRSS2, SETBP1, ZNF197, RNF150, AFTPH, RNMT, BDKRB2, FEM1C,
KCNT2, APPL1, ATP2B4, PPP2CB, ARCN1, OGN, SMAD5, DNAJB5, MAGEA2, CASC3, NRIP1, ZFAND5, MBNL2, ATF2, CHMP1B, MTSS1, EPB41L3, FRS2, SSTR1, ETV1, RAD23B, USP47, HES1, UNC13B, RHOQ
